Organism: Homo sapiens
Source: Rat Genome Database disease ontology annotations
Evidence codes: EXP inferred from experiment; IMP mutant phenotype; ISO sequence orthology

Genes annotated directly (11):
- C3 (complement C3): treatment, ISO PMID:16947020
- COQ7 (coenzyme Q7, hydroxylase): susceptibility, ISO PMID:23166727
- CSF1R (colony stimulating factor 1 receptor): ameliorates, ISO PMID:20008303
- IL18 (interleukin 18): treatment, ISO PMID:16767432
- IL2 (interleukin 2): treatment, ISO PMID:9399664
- IRAK3 (interleukin 1 receptor associated kinase 3): IMP PMID:21278795
- JAM3 (junctional adhesion molecule 3): ISO PMID:15994945
- LECT2 (leukocyte cell derived chemotaxin 2): EXP from CTD PMID:30453282
- MAPK14 (mitogen-activated protein kinase 14): ameliorates, ISO PMID:29907597
- MYD88 (MYD88 innate immune signal transduction adaptor): treatment, ISO PMID:26111447
- TXNRD1 (thioredoxin reductase 1): EXP from CTD PMID:16565519

Disease: Carcinoma, Lewis Lung
A carcinoma discovered by Dr. Margaret R. Lewis of the Wistar Institute in 1951. This tumor originated spontaneously as a carcinoma of the lung of a C57BL mouse. The tumor does not appear to be grossly hemorrhagic and the majority of the tumor tissue is a semifirm homogeneous mass. (From Cancer Chemother Rep 2 1972 Nov;(3)1:325) It is also called 3LL and LLC and is used as a transplantable malignancy.
Identifier: DOID:9003690
Parent terms: is a carcinoma; is a Experimental Neoplasms
